common genes from iCLIP and RNA-seq data sets
Homo sapiens, Enrichr library Enrichr Users Contributed Lists 2020

Set type: gene lists contributed by users
Resource: https://maayanlab.cloud/Enrichr

Genes (243):
PELI1 RPLP0 VHL DIAPH1 FAM177A1 ANKRD40 RUNDC1 PGAM5 RPS3 RPL7 MAPKAPK2 EIF3H CHD4 SRSF1 SRRM2 CHSY1 MEF2C PDPK2P PDPK1 SHROOM3 SMYD4 CCAR1 KLHL15 CTSC RPL3
RPL13A DDX17 RPL12 DCP2 RPL22 MTPN RPL5 SYNRG NPLOC4 STARD7 KHSRP TPT1P8 LEF1 GRAMD4 SMAD5 PPP2R5C PABPC1 IL7R SLC38A2 CHD3 NOP58 MAT2A HMG20A ZFP36L1 CELF2
NAP1L1 ROCK1 CD9 SP100 TPM3 MMS22L ARCN1 DIP2A MTR OGT EPB41 FAM117B ATP8B2 BAZ2A MCM3 HSP90B2P TMSB4X PUM1 SEC62 HP1BP3 TCF4 LARP1 TIA1 CBX5 PKD1
HSP90B1 PNISR NACA WEE1 MSI2 PLEKHA7 TOP2B AFF1 TMSB10 JMJD1C AKAP12 POPDC1 MBNL1 LUC7L3 RPL28 BRD10 MCM4 PABPC3 PTPRB RPLP0P6 PUM2 TUBA1A ZYG11B SPICE1 LCP1
ZNF326 PRRC2B CCDC107 RPLP1 NONO NCOA6 IPO9 ANKRD11 PIK3R1 CANX POLR2A ARL6IP1 AKNA CAPZA1 CASC3 GIGYF1 SLC35E1 MKI67 TAF15 RAB11FIP3 ST3GAL1 IGF2BP3 TMPO RPL21 POU2F1
GREB1 ZC3HAV1L ACIN1 CNDP2 DDX46 PARP1 FOXJ3 EXOC8 RUNX1 PRKDC TPT1 BRD1 TGOLN2 LRIG1 ERGIC3 IGF1R SFPQ IKZF1 SMARCC1 TRIM44 UBE2O CHAF1A SRRM1 YLPM1 NCAPD2
ATXN2L HNRNPUL1 CDCA7L SYF2 KNTC1 RPS27 PHF12 PRRC2C MYB SSB THRAP3 ACO1 RPL27A GGPS1 RPLP2 BCL2 WBP11 STT3B CREBBP RPS24 RPS3A RPS12 PAX5 MAGT1 GOLGA2
EBF1 ZFHX3 SLC39A14 ECE1 EEF2K CBL MLLT6 ZEB2 RNF213 BRI3BP STX16 CDK6 MYH9 TNKS RPL7A NDUFB2 KPNB1 UBASH3B ST6GAL1 SPTBN1 DNAJC21 PHACTR4 PAN3 TOR1AIP2 ZFP91
GOLGA3 FAM20B CKAP4 BRD2 SMYD3 ARHGEF18 RPL13 EIF4G1 NUFIP2 GAPDH RBM39 G3BP2 SLC30A6 PHLPP1 HNRNPR CCM2 STK17B SMC4 TNPO2 HNRNPM EIF2S2 SREK1IP1 SLC38A1 SF3B3 UGGT1
EDEM1 NUCB2 UBA52 SMC1A TAF1D RCC2 HCFC1 EIF3E DEPDC5 GINS4 ETFA DNAJA1 MYO18A UBAP2 PSMA7 SCMH1 GINS1 ABL1
